Organism: Homo sapiens
Source: Enrichr library DisGeNET
Set type: genes associated with a disease
Resource: https://www.disgenet.org

Genes (10):
- AGA (aspartylglucosaminidase)
- BMPR1B (bone morphogenetic protein receptor type 1B)
- BRAF (B-Raf proto-oncogene, serine/threonine kinase)
- GDF5 (growth differentiation factor 5)
- KRAS (KRas proto-oncogene, GTPase)
- MAP2K1 (mitogen-activated protein kinase kinase 1)
- MAP2K2 (mitogen-activated protein kinase kinase 2)
- PITX1 (paired like homeodomain 1)
- SHOX (SHOX homeobox)
- TGFB1 (transforming growth factor beta 1)

Gene set: Abnormality of the ulna
